Organism: Homo sapiens
Source: miEAA, NPInter mature

microRNAs (11):
hsa-miR-1283, hsa-miR-3152-3p, hsa-miR-3173-3p, hsa-miR-4458, hsa-miR-4500, hsa-miR-495-3p, hsa-miR-515-3p, hsa-miR-519e-3p, hsa-miR-520d-3p, hsa-miR-524-3p, hsa-miR-98-5p

microRNA set: RPUSD2
